Organism: Caenorhabditis elegans
Source: Gene Ontology annotations
Aspect: cellular component
Evidence codes: IBA biological aspect of ancestor; IEA electronic annotation

Genes annotated directly (3):
- gcsh-1: part of, IEA; IBA
- gcsh-2: part of, IEA; IBA
- gcst-1 (Aminomethyltransferase): part of, IEA

GO term: glycine cleavage complex
A protein complex that catalyzes the reversible oxidation of glycine. In E. coli, it has four components: dihydrolipoamide dehydrogenase, glycine dehydrogenase (decarboxylating), lipoyl-GcvH-protein and aminomethyltransferase, also known as L, P, H, and T.
Identifier: GO:0005960
Synonyms: glycine cleavage system; glycine decarboxylase complex; glycine dehydrogenase (decarboxylating) complex; glycine synthase complex
Parent terms: is a oxidoreductase complex; is a transferase complex
